Organism: Xenopus tropicalis
Source: Gene Ontology annotations
Aspect: biological process
Evidence codes: IBA biological aspect of ancestor

Genes annotated directly: involved in, IBA (5):
- LOC100496654 (uncharacterized LOC100496654)
- scn1b (sodium channel, voltage gated, type I beta subunit)
- scn2b (sodium voltage-gated channel beta subunit 2)
- scn3b (sodium channel, voltage gated, type III beta subunit)
- scn4b (sodium voltage-gated channel beta subunit 4)

GO term: membrane depolarization during cardiac muscle cell action potential
The process in which cardiac muscle cell membrane potential changes in the depolarizing direction from the negative resting potential towards the positive membrane potential that will be the peak of the action potential.
Identifier: GO:0086012
Parent terms: is a membrane depolarization during action potential; part of cardiac muscle cell action potential
